Organism: Homo sapiens
Source: miEAA, GO Annotations indirect mature

microRNAs (18):
- hsa-miR-5696
- hsa-miR-1250-3p
- hsa-miR-664b-3p
- hsa-miR-128-3p
- hsa-miR-4279
- hsa-miR-548aw
- hsa-miR-450b-5p
- hsa-miR-579-3p
- hsa-miR-153-5p
- hsa-miR-3124-3p
- hsa-miR-627-3p
- hsa-miR-526b-5p
- hsa-miR-1237-3p
- hsa-miR-1248
- hsa-miR-6868-3p
- hsa-miR-527
- hsa-miR-518a-5p
- hsa-miR-578

microRNA set: skeletal muscle satellite cell activation (GO:0014719)
